Organism: Homo sapiens
Source: Harmonizome dataset Pathway Commons Protein-Protein Interactions
Set type: interacting protein
Association: protein-protein associations from low-throughput or high-throughput protein-protein interaction data
Measurement: association by data aggregation

Genes (1):
LRRK1

Gene set: POLR2M
polymerase (RNA) II (DNA directed) polypeptide M. This gene encodes a subunit of a specific form of RNA polymerase II termed Pol II(G). The encoded protein may act as a negative regulator of transcriptional activation by the Mediator complex. Alternative splicing results in multiple transcript variants. There is a pseudogene for this gene on chromosome 4. Readthrough transcription between this gene and the neighboring upstream gene MYZAP (myocardial zonula adherens protein) is represented with GeneID 145781. [provided by RefSeq, Oct 2013] (NCBI Entrez Gene Database, 81488)
Link: http://www.ncbi.nlm.nih.gov/gene/81488
